# Organophosphate Poisoning

Organism: Homo sapiens
Source: Harmonizome dataset CTD Gene-Disease Associations
Set type: disease
Association: gene-disease associations by manual literature curation
Measurement: association by literature curation

Genes (20):
BCHE ACHE PON1 PEPD PNPLA6 NEFH NCEH1 CHRM2 ACE CYP3A4 FAAH MAOA CES1 CYP2B6 CYP1A2 ALB CYP2C9 CREB1 CHRM1 CYP2C19

Link: http://ctdbase.org/detail.go?type=disease&acc=MESH:D062025
